arthrogryposis multiplex congenita
Homo sapiens, Rat Genome Database disease ontology annotations

A nervous system disease that is characterized by development of multiple joint contractures affecting two or more areas of the body prior to birth.

Identifier: DOID:0080954
Synonyms: amyoplasia congenita; arthrogryposes; Arthrogryposis; arthrogryposis multiplex congenita (AMC); Congenital Arthromyodysplasia; congenital arthromyodysplasias
Parent terms: is a autosomal recessive disease; is a muscular disease; is a physical disorder; is a arthropathy; is a Musculoskeletal Abnormalities
Child terms with annotated genes: distal arthrogryposis (34); ARC syndrome (3); Bruck syndrome (2); lethal congenital contracture syndrome (12); hereditary neuropathy with liability to pressure palsies (2); arthrogryposis multiplex congenita-6 (1); Ehlers-Danlos syndrome musculocontractural type 2 (1); cerebrooculofacioskeletal syndrome 2 (1); cerebrooculofacioskeletal syndrome 4 (1); arthrogryposis multiplex congenita-1 (1); arthrogryposis multiplex congenita-3 (1); arthrogryposis multiplex congenita-4 (2); arthrogryposis multiplex congenita-5 (1); neurogenic-type arthrogryposis multiplex congenita-2 (2); fetal akinesia deformation sequence syndrome (30); X-linked Microhydranencephaly (1); Jequier Kozlowski Skeletal Dysplasia (1); neurodevelopmental disorder with microcephaly, arthrogryposis, and structural brain anomalies (6); Arthrogryposis, Cleft Palate, Craniosynostosis, and Impaired Intellectual Development (1); Congenital Arthrogryposis with Anterior Horn Cell Disease (1); Multiple Pterygium Syndrome, Lethal Type (3); Ventriculomegaly and Arthrogryposis (1); ARTHROGRYPOSIS, PERTHES DISEASE, AND UPWARD GAZE PALSY (1); Arthrogryposis, Impaired Intellectual Development, and Seizures (7); POLYMICROGYRIA, PERISYLVIAN, WITH CEREBELLAR HYPOPLASIA AND ARTHROGRYPOSIS (1); arthrogryposis multiplex congenita-7, X-linked (1)
Evidence codes: EXP inferred from experiment; IAGP association of genotype and phenotype

Genes annotated directly (55):
- NEK9 (NIMA related kinase 9): IAGP from ClinVar PMID:25741868
- SPAG16 (sperm associated antigen 16): IAGP from ClinVar PMID:25741868
- KIF1B (kinesin family member 1B): IAGP from ClinVar PMID:25741868
- FLNB (filamin B): IAGP from ClinVar PMID:25741868
- ECEL1 (endothelin converting enzyme like 1): IAGP from ClinVar PMID:24782201; IAGP from ClinVar PMID:25741868; IAGP from ClinVar PMID:28492532
- SNAP25 (synaptosome associated protein 25): IAGP from ClinVar PMID:25741868
- TMPO (thymopoietin): IAGP from ClinVar PMID:25741868
- MYH3 (myosin heavy chain 3): IAGP from ClinVar PMID:25741868
- KLHL40 (kelch like family member 40): IAGP from ClinVar PMID:23746549
- SYNE1 (spectrin repeat containing nuclear envelope protein 1): IAGP PMID:19542096; IAGP from ClinVar PMID:25741868
- CACNA1E (calcium voltage-gated channel subunit alpha1 E): IAGP from ClinVar PMID:17660294
- VPS33B (VPS33B late endosome and lysosome associated): IAGP PMID:15052268
- LGI4 (leucine rich repeat LGI family member 4): IAGP from ClinVar PMID:25741868
- NAGA (alpha-N-acetylgalactosaminidase): IAGP from ClinVar PMID:25741868
- NALCN (sodium leak channel, non-selective): IAGP from ClinVar PMID:25741868
- TPM3 (tropomyosin 3): IAGP from ClinVar PMID:25741868
- ERCC6 (ERCC excision repair 6, chromatin remodeling factor): EXP from CTD PMID:18628313
- PRICKLE1 (prickle planar cell polarity protein 1): IAGP from ClinVar PMID:25741868
- BLTP1 (bridge-like lipid transfer protein family member 1): IAGP from ClinVar PMID:25741868
- COL25A1 (collagen type XXV alpha 1 chain): IAGP from ClinVar PMID:25741868
- GCN1 (GCN1 activator of EIF2AK4): IAGP from ClinVar PMID:25741868
- DYNC1H1 (dynein cytoplasmic 1 heavy chain 1): IAGP from ClinVar PMID:25741868
- CNTNAP1 (contactin associated protein 1): IAGP from ClinVar PMID:25741868
- RYR1 (ryanodine receptor 1): IAGP from ClinVar PMID:19454545; IAGP from ClinVar PMID:25741868
- MYH8 (myosin heavy chain 8): IAGP PMID:15282353
- KCNK9 (potassium two pore domain channel subfamily K member 9): IAGP from ClinVar
- CHD7 (chromodomain helicase DNA binding protein 7): IAGP from ClinVar PMID:17684005
- CHRNG (cholinergic receptor nicotinic gamma subunit): EXP from CTD PMID:16826520; IAGP from ClinVar PMID:16826520
- KLHL7 (kelch like family member 7): IAGP from ClinVar PMID:25741868
- ROR2 (ROR family WNT receptor 2): IAGP from ClinVar PMID:25741868
- ERGIC1 (endoplasmic reticulum-golgi intermediate compartment 1): IAGP from ClinVar PMID:25741868
- ATP2B3 (ATPase plasma membrane Ca2+ transporting 3): IAGP from ClinVar PMID:25741868
- BICD2 (BICD cargo adaptor 2): IAGP from ClinVar PMID:23664119; IAGP from ClinVar PMID:25741868
- GABRG2 (gamma-aminobutyric acid type A receptor subunit gamma2): IAGP from ClinVar PMID:11326275
- ASAH1 (N-acylsphingosine amidohydrolase 1): IAGP from ClinVar PMID:25741868
- DQX1 (DEAQ-box RNA dependent ATPase 1): IAGP from ClinVar PMID:25741868
- ACTA1 (actin alpha 1, skeletal muscle): IAGP from ClinVar PMID:19562689
- MAGEL2 (MAGE family member L2): IAGP from ClinVar; IAGP from ClinVar PMID:25473036
- PIEZO2 (piezo type mechanosensitive ion channel component 2): IAGP from ClinVar PMID:24726473; IAGP from ClinVar PMID:25741868
- UNC50 (unc-50 inner nuclear membrane RNA binding protein): IAGP from ClinVar PMID:25741868
- ADGRG6 (adhesion G protein-coupled receptor G6): IAGP from ClinVar PMID:26004201
- MAGI3 (membrane associated guanylate kinase, WW and PDZ domain containing 3): IAGP from ClinVar PMID:25741868
- CYP26B1 (cytochrome P450 family 26 subfamily B member 1): IAGP from ClinVar PMID:25741868
- TTN (titin): IAGP from ClinVar
- GLDN (gliomedin): IAGP from ClinVar PMID:25741868
- TRPV4 (transient receptor potential cation channel subfamily V member 4): IAGP from ClinVar PMID:22675077
- SLC35A3 (solute carrier family 35 member A3): IAGP from ClinVar PMID:25741868; IAGP from ClinVar PMID:28492532
- CEP290 (centrosomal protein 290): IAGP from ClinVar PMID:25741868
- TPM2 (tropomyosin 2): IAGP from ClinVar PMID:17339586
- ZEB2 (zinc finger E-box binding homeobox 2): IAGP from ClinVar PMID:25741868
- TNNI2 (troponin I2, fast skeletal type): IAGP PMID:12592607; IAGP from ClinVar PMID:25741868
- SEPSECS (Sep (O-phosphoserine) tRNA:Sec (selenocysteine) tRNA synthase): IAGP from ClinVar PMID:25741868
- ZC4H2 (zinc finger C4H2-type containing): IAGP from ClinVar PMID:25741868
- CLCN3 (Cl-/H+ antiporter 3): IAGP from ClinVar PMID:25741868
- VPS13D (vacuolar protein sorting 13 homolog D): IAGP from ClinVar PMID:25741868

Further genes annotated to more specific terms (67):
ADAMTS15 ADCY6 ADSS1 AGRN ALDH5A1 ASCC1 ASH1L ASPM CHAT CHRNA1 CHRND CYFIP1 DCX DEPDC5 DNM2 DOCK7 DOK7 DSE DST EARS2 ERBB3 ERCC1 ERCC2 FBLN1 FBN1
FBN2 FKBP10 GBE1 GFRA4 GLE1 GPKOW KIDINS220 LMNA LOC126807501 LOC126862494 MET MUSK MYBPC1 MYH13 MYHAS MYL11 NEB NUP88 PI4KA PIK3CA PIP5K1C PLOD2 PMP22 PNKP PPP3CA
RAPSN SCN8A SCYL2 SLC45A2 SMPD4 SNAPC4 THOC2 TNNT3 TOR1A TUBB2A TUBB3 UBA1 USH2A USP14 VIPAS39 ZBTB42 ZNF875
